Organism: Escherichia coli K-12
Source: Gene Ontology annotations
Aspect: biological process
Evidence codes: IMP mutant phenotype

Genes annotated directly (2):
- dgcM (diguanylate cyclase DgcM): acts upstream of or within, IMP PMID:19332833
- dgcZ (diguanylate cyclase DgcZ): acts upstream of or within, IMP PMID:27402625

GO term: positive regulation of single-species biofilm formation on inanimate substrate
Any process that activates or increases the frequency, rate or extent of single-species biofilm formation on inanimate substrate.
Identifier: GO:1900233
Synonyms: up regulation of single-species biofilm formation on inanimate substrate; up-regulation of single-species biofilm formation on inanimate substrate; upregulation of single-species biofilm formation on inanimate substrate
Parent terms: is a positive regulation of single-species biofilm formation; is a regulation of single-species biofilm formation on inanimate substrate
Regulates: positively regulates single-species biofilm formation on inanimate substrate
